Set: basal lamina
Species: Homo sapiens
Database: Harmonizome dataset COMPARTMENTS Curated Protein Localization Evidence Scores
Description: A thin sheet of proteoglycans and glycoproteins, especially laminin, secreted by cells as an extracellular matrix. (Gene Ontology, GO_0005605)
Set type: cellular component
Association: protein-cellular component associations by integrating evidence from manual literature curation
Measurement: association by literature curation

Genes (23):
- LAMB1 (laminin subunit beta 1)
- LAMA1 (laminin subunit alpha 1)
- COL4A4 (collagen type IV alpha 4 chain)
- LAMC1 (laminin subunit gamma 1)
- LAMA5 (laminin subunit alpha 5)
- ANG (angiogenin)
- AGRN (agrin)
- COLQ (collagen like tail subunit of asymmetric acetylcholinesterase)
- LAMA4 (laminin subunit alpha 4)
- ACHE (acetylcholinesterase (Yt blood group))
- LAMB2 (laminin subunit beta 2)
- AMTN (amelotin)
- LAMA3 (laminin subunit alpha 3)
- LAMA2 (laminin subunit alpha 2)
- LAMB3 (laminin subunit beta 3)
- COL4A5 (collagen type IV alpha 5 chain)
- NID1 (nidogen 1)
- LAMC2 (laminin subunit gamma 2)
- ENTPD2 (ectonucleoside triphosphate diphosphohydrolase 2)
- FN1 (fibronectin 1)
- ENTPD1 (ectonucleoside triphosphate diphosphohydrolase 1)
- DLG1 (discs large MAGUK scaffold protein 1)
- HSPG2 (heparan sulfate proteoglycan 2)
